PD224628
Homo sapiens, Probes & Drugs

Targets (4):
- CTSB (cathepsin B): covalent
- CTSK (cathepsin K): covalent; biochemical pActivity 6.4
- CTSL (cathepsin L): covalent
- CTSS (cathepsin S): covalent; biochemical pActivity 5.3
